PMC5256122 F1
Homo sapiens, Enrichr library PFOCR Pathways 2023

Study: PMC5256122
Set type: genes read from a pathway figure of a published paper
Resource: https://pfocr.wikipathways.org/

Genes (12):
- CDKN2A (cyclin dependent kinase inhibitor 2A)
- BRAF (B-Raf proto-oncogene, serine/threonine kinase)
- CDK4 (cyclin dependent kinase 4)
- PTEN (phosphatase and tensin homolog)
- MTOR (mechanistic target of rapamycin kinase)
- TP53 (tumor protein p53)
- CDK6 (cyclin dependent kinase 6)
- MITF (melanocyte inducing transcription factor)
- NRAS (NRAS proto-oncogene, GTPase)
- GNA11 (G protein subunit alpha 11)
- MDM2 (MDM2 proto-oncogene)
- GNAQ (G protein subunit alpha q)
